Disease: Parkinson's disease 15
Species: Rattus norvegicus
Database: Rat Genome Database disease ontology annotations
Description: An early-onset Parkinson's disease that has material basis in mutation in the FBXO7 gene on chromosome 22q12.3.
Identifier: DOID:0060372
Synonyms: autosomal recessive early-onset Parkinson's disease 15; autosomal recessive early-onset Parkinson disease 15; pallido-pyramidal disease; pallido-pyramidal syndrome; pallidopyramidal syndrome; PARK15
Parent terms: is a autosomal recessive disease; is a early-onset Parkinson's disease; is a syndrome; is a blepharospasm
Evidence codes: ISO sequence orthology

Genes annotated directly (1):
- Fbxo7 (F-box protein 7): ISO from OMIM; ISO from ClinVar PMID:16199547; ISO from CTD PMID:25029497
